mitochondrial matrix
Danio rerio, Gene Ontology annotations

The gel-like material, with considerable fine structure, that lies in the matrix space, or lumen, of a mitochondrion. It contains the enzymes of the tricarboxylic acid cycle and, in some organisms, the enzymes concerned with fatty acid oxidation.

Identifier: GO:0005759
Synonyms: mitochondrial lumen
Parent terms: is a intracellular organelle lumen; part of mitochondrion
Child terms with annotated genes: PAM complex, Tim23 associated import motor (4); gamma DNA polymerase complex (1); mitochondrial ribosome (34); mitochondrial nucleoid (10)
Aspect: cellular component
Evidence codes: IBA biological aspect of ancestor; IDA direct assay; IEA electronic annotation; ISS sequence or structural similarity

Genes annotated directly (3):
- nipsnap1 (nipsnap homolog 1 (C. elegans)): is active in, ISS | located in, ISS; IEA
- nipsnap2 (nipsnap homolog 2): is active in, ISS | located in, ISS; IEA
- uqcc2 (ubiquinol-cytochrome c reductase complex assembly factor 2): is active in, IBA | located in, ISS

Genes annotated directly: located in, ISS; IEA (18):
- abhd11 (abhydrolase domain containing 11)
- adprs (ADP-ribosylserine hydrolase)
- cbr4 (carbonyl reductase 4)
- ears2 (glutamyl-tRNA synthetase 2, mitochondrial)
- fdx2 (ferredoxin 2)
- flad1 (flavin adenine dinucleotide synthetase 1)
- got2a (glutamic-oxaloacetic transaminase 2a, mitochondrial)
- hagh (hydroxyacylglutathione hydrolase)
- ngb (neuroglobin)
- nme6 (NME/NM23 nucleoside diphosphate kinase 6)
- nudt1 (nudix (nucleoside diphosphate linked moiety X)-type motif 1)
- pptc7a (protein phosphatase targeting COQ7 a)
- rpusd4 (RNA pseudouridine synthase D4)
- sdhaf3 (succinate dehydrogenase complex assembly factor 3)
- star (steroidogenic acute regulatory protein)
- supv3l1 (SUV3-like helicase)
- tefm (transcription elongation factor, mitochondrial)
- tsfm (Ts translation elongation factor, mitochondrial)

Genes annotated directly: located in, IEA (59):
- aadat (aminoadipate aminotransferase)
- acadm (acyl-CoA dehydrogenase medium chain)
- acadsb (acyl-CoA dehydrogenase short/branched chain)
- acot11a (acyl-CoA thioesterase 11a)
- acot11b (acyl-CoA thioesterase 11b)
- acss1 (acyl-CoA synthetase short chain family member 1)
- alas2 (5'-aminolevulinate synthase 2)
- aldh18a1 (aldehyde dehydrogenase 18 family, member A1)
- aldh4a1 (aldehyde dehydrogenase 4 family, member A1)
- bckdk (branched chain keto acid dehydrogenase kinase)
- dglucy (D-glutamate cyclase)
- echs1 (enoyl-CoA hydratase, short chain 1)
- eci1 (enoyl-CoA delta isomerase 1)
- fdxacb1 (ferredoxin-fold anticodon binding domain containing 1)
- fpgs (folylpolyglutamate synthase)
- gcdhb (glutaryl-CoA dehydrogenase b)
- gfm1 (G elongation factor, mitochondrial 1)
- gfm2 (GTP dependent ribosome recycling factor mitochondrial 2)
- glyctk (glycerate kinase)
- gtpbp10 (GTP binding protein 10)
- guf1 (GTP binding elongation factor GUF1)
- iars2 (isoleucyl-tRNA synthetase 2, mitochondrial)
- mars2 (methionyl-tRNA synthetase 2, mitochondrial)
- mcat (malonyl CoA:ACP acyltransferase (mitochondrial))
- mccc1 (methylcrotonyl-CoA carboxylase subunit)
- me2 (malic enzyme 2, NAD(+)-dependent, mitochondrial)
- mettl15 (methyltransferase 15, mitochondrial 12S rRNA N4-cytidine)
- mettl17 (methyltransferase like 17)
- mipepa (mitochondrial intermediate peptidase a)
- mocs1 (molybdenum cofactor synthesis 1)
- mrm2 (mitochondrial rRNA methyltransferase 2)
- mrpl44 (mitochondrial ribosomal protein L44)
- mthfd1l (methylenetetrahydrofolate dehydrogenase (NADP+ dependent) 1 like)
- ndufa9a (NADH:ubiquinone oxidoreductase subunit A9a)
- nme4 (NME/NM23 nucleoside diphosphate kinase 4)
- ogdhl (oxoglutarate dehydrogenase L)
- otc (ornithine transcarbamylase)
- pcxa (pyruvate carboxylase a)
- pcxb (pyruvate carboxylase b)
- pde12 (phosphodiesterase 12)
- pdha1a (pyruvate dehydrogenase E1 subunit alpha 1a)
- pdhx (pyruvate dehydrogenase complex component X)
- pdk1 (pyruvate dehydrogenase kinase, isozyme 1)
- pdk2a (pyruvate dehydrogenase kinase 2a)
- pdk3a (pyruvate dehydrogenase kinase, isozyme 3a)
- ppm1ka (protein phosphatase, Mg2+/Mn2+ dependent 1Ka)
- ppm1kb (protein phosphatase, Mg2+/Mn2+ dependent 1Kb)
- prodha (proline dehydrogenase (oxidase) 1a)
- prodhb (proline dehydrogenase (oxidase) 1b)
- pyroxd2 (pyridine nucleotide-disulphide oxidoreductase domain 2)
- sardh (sarcosine dehydrogenase)
- sars2 (seryl-tRNA synthetase 2, mitochondrial)
- sdhaf1 (succinate dehydrogenase complex assembly factor 1)
- sdhaf2 (succinate dehydrogenase complex assembly factor 2)
- star2 (steroidogenic acute regulatory protein 2)
- suclg2 (succinate-CoA ligase GDP-forming subunit beta)
- top3a (DNA topoisomerase III alpha)
- wars2 (tryptophanyl tRNA synthetase 2, mitochondrial)
- yars2 (tyrosyl-tRNA synthetase 2, mitochondrial)

Genes annotated directly: is active in, IBA | located in, ISS; IEA (11):
trmt5, primpol, cs, lactb2, nags, pitrm1, etfbkmt, eral1, nsun3, spata18, angel2

Genes annotated directly: is active in, IBA | located in, IEA (9):
mipepb pdpr c1qbp acss3 lyrm7 fastkd4 ak3 pdha1b lonp1

Genes annotated directly: is active in, IBA (15):
clpxa, clpxb, fastk, fastkd1, fastkd2, fastkd3, glrx5, iba57, iscub, nrd1a, nrd1b, pusl1, sirt5, tfb1m, trub2

Shown not to apply (1):
- smpd5 (sphingomyelin phosphodiesterase 5): located in, IDA PMID:19429680

Further genes annotated to more specific terms (42):
- mrpl4 (mitochondrial ribosomal protein L4)
- grpel2 (GrpE like 2, mitochondrial)
- mrpl16 (mitochondrial ribosomal protein L16)
- mrps12 (mitochondrial ribosomal protein S12)
- ssbp1 (single-stranded DNA binding protein 1)
- mrpl10 (mitochondrial ribosomal protein L10)
- dhx30 (DExH-box helicase 30)
- twnk (twinkle mtDNA helicase)
- mrps35 (mitochondrial ribosomal protein S35)
- mrpl42 (mitochondrial ribosomal protein L42)
- mrps7 (mitochondrial ribosomal protein S7)
- mrpl57 (mitochondrial ribosomal protein L57)
- dnajc19 (DnaJ heat shock protein family (Hsp40) member C19)
- pam16 (presequence translocase associated motor 16)
- mrpl15 (mitochondrial ribosomal protein L15)
- mrpl23 (mitochondrial ribosomal protein L23)
- mrpl34 (mitochondrial ribosomal protein L34)
- mrpl47 (mitochondrial ribosomal protein L47)
- mrpl1 (mitochondrial ribosomal protein L1)
- mrps18a (mitochondrial ribosomal protein S18A)
- mrpl36 (mitochondrial ribosomal protein L36)
- mrpl55 (mitochondrial ribosomal protein L55)
- mrpl24 (mitochondrial ribosomal protein L24)
- mrps31 (mitochondrial ribosomal protein S31)
- mrps26 (mitochondrial ribosomal protein S26)
- mrpl51 (mitochondrial ribosomal protein L51)
- mrpl52 (mitochondrial ribosomal protein L52)
- mrps10 (mitochondrial ribosomal protein S10)
- mrpl14 (mitochondrial ribosomal protein L14)
- mrpl41 (mitochondrial ribosomal protein L41)
- dnajc15 (DnaJ heat shock protein family (Hsp40) member C15)
- mrpl12 (mitochondrial ribosomal protein L12)
- mrps34 (mitochondrial ribosomal protein S34)
- mrps15 (mitochondrial ribosomal protein S15)
- mrpl2 (mitochondrial ribosomal protein L2)
- mrpl32 (mitochondrial ribosomal protein L32)
- elac2 (elaC ribonuclease Z 2)
- mrps24 (mitochondrial ribosomal protein S24)
- polg (polymerase (DNA directed), gamma)
- mrpl54 (mitochondrial ribosomal protein L54)
- mrpl49 (mitochondrial ribosomal protein L49)
- mrpl3 (mitochondrial ribosomal protein L3)
